Transcription factor: Ruvbl2 (RuvB-like AAA ATPase 2)
Species: Mus musculus
Database: TFLink, small-scale evidence

Targets (1):
- Cdkn2c (cyclin dependent kinase inhibitor 2C): inferred by curator [TRRUST]; PMID 24167278, 29087512
